Disease: nuclear type mitochondrial complex I deficiency 2
Species: Rattus norvegicus
Database: Alliance of Genome Resources disease annotations
Description: A nuclear type mitochondrial complex I deficiency that has material basis in homozygous or compound heterozygous mutation in the NDUFS8 gene on chromosome 11q13.2.
Identifier: DOID:0112083
Synonyms: MC1DN2
Parent terms: is a autosomal recessive disease; is a nuclear type mitochondrial complex I deficiency
Evidence codes: IEA electronic annotation

Associated genes (1):
- Ndufs8 (NADH:ubiquinone oxidoreductase core subunit S8): implicated via orthology, IEA based on NDUFS8 (Hsa)
